Cell type: Vascular smooth muscle cell(VSMC), Ventral posterior hypothalamus (VPH)
Species: Mus musculus
Database: CellMarker 2.0
Cell Ontology: CL:0000359
Papers: Cellular taxonomy and spatial organization of the murine ventral posterior hypothalamus. eLife 2020 (PMID 33119507)
Tissue: Ventral posterior hypothalamus (VPH)
Condition: normal

Marker genes (2):
- Rgs5 (regulator of G-protein signaling 5): experiment (PMID 33119507)
- Acta2 (actin alpha 2, smooth muscle, aorta): experiment (PMID 33119507)
